Organism: Homo sapiens
Source: Probes & Drugs

Targets (16):
- CYP1A2 (cytochrome P450 family 1 subfamily A member 2): biochemical pActivity 6.4
- CYP2C19 (cytochrome P450 family 2 subfamily C member 19): biochemical pActivity 5.5
- CYP2C9 (cytochrome P450 family 2 subfamily C member 9): biochemical pActivity 5.0
- CYP2D6 (cytochrome P450 family 2 subfamily D member 6 (gene/pseudogene)): biochemical pActivity 4.65
- CYP3A4 (cytochrome P450 family 3 subfamily A member 4): biochemical pActivity 5.05
- FTL (ferritin light chain): biochemical pActivity 4.45
- HTT (huntingtin): biochemical pActivity 5.0
- KMT2A (lysine methyltransferase 2A): biochemical pActivity 5.5
- LMNA (lamin A/C): biochemical pActivity 4.85
- MAPT (microtubule associated protein tau): biochemical pActivity 4.9
- MEN1 (menin 1): biochemical pActivity 4.6
- NPC1 (NPC intracellular cholesterol transporter 1): biochemical pActivity 5.5
- RAB9A (RAB9A, member RAS oncogene family): biochemical pActivity 5.2
- RORC (RAR related orphan receptor C): biochemical pActivity 4.45
- TIMM10 (translocase of inner mitochondrial membrane 10): biochemical pActivity 4.89
- TIMM23 (translocase of inner mitochondrial membrane 23): biochemical pActivity 5.04

Compound: WAY-296820
